myelinating Schwann cell
Danio rerio, ZFIN single-gene phenotypes, by affected structure or process

A neuroglial cell of the peripheral nervous system which forms the insulating myelin sheaths of peripheral axons.

Identifier: ZFA:0009135
Synonyms: Schwann cells
Parent terms: is a insulating cell; is a glial cell (sensu Vertebrata); is a myelin accumulating cell; part of peripheral nervous system
Aspect: zebrafish anatomy

Genes whose perturbation gives this phenotype (16):
- adgrg1 (adhesion G protein-coupled receptor G1): (cytoplasm surrounding posterior lateral line nerve myelin sheath) adgrg1<stl13/stl13> ZDB-PUB-180126-6
- bace2 (beta-secretase 2): (decreased amount) bace2<hu3332/hu3332>; ue101Tg; ue102Tg ZDB-PUB-130605-6
- cd59a (CD59 molecule (CD59 blood group) a): (activation of membrane attack complex increased process quality) cd59a<uva48/uva48>; sl3Tg ZDB-PUB-220625-29
- chd7 (chromodomain helicase DNA binding protein 7): (decreased distribution) TU + MO3-chd7 ZDB-PUB-160716-5; (decreased amount) TU + MO3-chd7 ZDB-PUB-160716-5; (myelination disrupted) TU + MO8-chd7 ZDB-PUB-160716-5; 3 more
- dync1h1 (dynein, cytoplasmic 1, heavy chain 1): (loose) dync1h1<hi3684Tg/hi3684Tg>; ml2Tg; vu234Tg ZDB-PUB-121205-37
- erbb3b (erb-b2 receptor tyrosine kinase 3b): (morphology) erbb3b<st48/st48> ZDB-PUB-170409-4
- nfasca (neurofascin homolog (chicken) a): (regulation of myelination spatial distribution of a process) nfasca<tum112/tum112>; tum101Tg/tum101Tg ZDB-PUB-220217-6
- nkx2.2a (NK2 homeobox 2a): (mislocalised) vu17Tg; vu234Tg + MO4-nkx2.2a (AB) ZDB-PUB-080124-9
- nrg1 (neuregulin 1): (decreased amount) nrg1<z26/z26> ZDB-PUB-140513-325
- pard3ab (par-3 family cell polarity regulator alpha, b): (loose) vu12Tg; vu234Tg + MO1-pard3ab ZDB-PUB-111201-4; (mislocalised) vu12Tg; vu234Tg + MO1-pard3ab ZDB-PUB-111201-4; (mislocalised) vu12Tg; vu234Tg + MO6-pard3ab ZDB-PUB-111201-4; 1 more
- sec63 (SEC63 homolog, protein translocation regulator): (endoplasmic reticulum swollen) sec63<st67/st67> ZDB-PUB-120807-44
- slc16a2 (solute carrier family 16 member 2): (increased amount) slc16a2<biu4/biu4>; ck1Tg ZDB-PUB-160925-3
- smn1 (survival of motor neuron 1, telomeric): (structure) smn1<fh229/fh229>; vu234Tg ZDB-PUB-140903-6
- sox10 (SRY-box transcription factor 10): (morphology) sox10<m241/m241>; vu17Tg (AB) ZDB-PUB-080124-9; (morphology) sox10<m241/m241>; vu234Tg (AB) ZDB-PUB-080124-9; (myelination disrupted) TU + MO1-sox10 ZDB-PUB-160716-5; 4 more
- tuba8l3 (tubulin, alpha 8 like 3): (decreased amount) tuba8l3<j115e1/j115e1> ZDB-PUB-100811-9
- ypel3 (yippee-like 3): (decreased thickness) ypel3<b1310/b1310>; vu16Tg; vu234Tg ZDB-PUB-200617-20; (decreased amount) ypel3<b1310/b1310>; vu16Tg; vu234Tg ZDB-PUB-200617-20; (associated with motor neuron axon) ypel3<b1310/b1310>; vu16Tg; vu234Tg ZDB-PUB-200617-20; 1 more
